Organism: Mus musculus
Source: miEAA, miRTarBase mature

microRNAs (10):
mmu-miR-106b-5p mmu-miR-125b-2-3p mmu-miR-138-5p mmu-miR-150-5p mmu-miR-224-5p mmu-miR-344f-5p mmu-miR-3971 mmu-miR-455-3p mmu-miR-504-5p mmu-miR-709

microRNA set: Egr2
